Organism: Mus musculus
Source: miEAA, NPInter mature

microRNAs (16):
mmu-miR-182-5p, mmu-miR-27a-3p, mmu-miR-224-5p, mmu-miR-532-3p, mmu-miR-574-3p, mmu-miR-338-3p, mmu-miR-96-5p, mmu-miR-487b-3p, mmu-miR-127-3p, mmu-miR-132-3p, mmu-miR-378a-3p, mmu-miR-691, mmu-miR-455-3p, mmu-miR-717, mmu-miR-27b-3p, mmu-miR-128-3p

microRNA set: Asph
